# GOMF_CLASS_I_DNA_APURINIC_OR_APYRIMIDINIC_SITE_ENDONUCLEASE_ACTIVITY

Organism: Mus musculus
Source: MSigDB 2026.2.Mm, GO molecular function

class I DNA-(apurinic or apyrimidinic site) endonuclease activity

Members (10):
- Xrcc5 (X-ray repair complementing 5)
- Nthl1 (nth (endonuclease III)-like 1 (E.coli))
- Rps3 (ribosomal protein S3)
- Ogg1 (8-oxoguanine DNA-glycosylase 1)
- Neil1 (nei endonuclease VIII-like 1 (E. coli))
- Neil3 (nei like 3 (E. coli))
- Neil2 (nei like 2 (E. coli))
- Alkbh1 (alkB homolog 1, histone H2A dioxygenase)
- Polb (polymerase (DNA directed), beta)
- Xrcc6 (X-ray repair cross complementing 6)

Exact source: GO:0140078
